autosomal dominant nonsyndromic deafness 69
Danio rerio, Alliance of Genome Resources disease annotations

An autosomal dominant nonsyndromic deafness that has material basis in mutation in the KITLG gene on chromosome 12q21.

Identifier: DOID:0110590
Synonyms: autosomal dominant deafness 69; AUTOSOMAL DOMINANT NONSYNDROMIC HEARING LOSS 69; DCUA; Deafness, autosomal dominant 69, unilateral or asymmetric; DEAFNESS, CONGENITAL, UNILATERAL OR ASYMMETRIC; DFNA69
Parent terms: is a autosomal dominant nonsyndromic deafness
Evidence codes: IEA electronic annotation

Associated genes (2):
- kitlga (kit ligand a): implicated via orthology, IEA based on KITLG (Hsa)
- kitlgb (kit ligand b): implicated via orthology, IEA based on KITLG (Hsa)
